# DRGX (dorsal root ganglia homeobox)

Organism: Homo sapiens
Source: ChEA3 tissue library, lymphatic
Content: genes co-expressed with the factor in samples of this tissue

Co-expressed genes (300):
SYT13, ALLC, BRINP1, PHYHIPL, RIMBP2, KRT18P20, SLC47A2, BCO1, SYT12, ENHO, NOTUM, PSAPL1, RP11-666O2.4, MTND5P8, C18orf63, AC004022.8, AC009948.7, CCER2, RP11-551G24.3, GRXCR1, DNAJB3P, ATOH1, REXO1L6P, VN1R69P, YPEL5P3,
AL357140.1, RP11-272P10.3, FAM166AP2, AKIRIN1P1, CUL4AP1, LUZP4, RP11-656G20.1, RP11-447H19.2, AL356806.3, SAGE2P, C2orf69P3, DYNLL1P1, SOX1, RP11-321E2.7, UNCX, SOD2P1, OR4C13, CBLL2, RP11-311D14.1, CTC-575C13.4, UBE2V1P11, NEUROD4, RP11-321E2.9, AC136352.2, MTND1P35,
CRIPTOP2, RP3-481A17.1, SALL3, RP11-321E2.8, OR4D9, ZNF859P, ADAM24P, AK4P6, HMGB1P46, AC092568.1, SYT8, USH2A, SGO1P1, MTCO1P21, SLC31A1P1, AC104131.1, IRX2, OSBPL9P2, RP11-568G20.2, KCTD9P3, XPOTP1, CRMP1, RP1-136J15.5, RP5-837M10.1, RP1-203P18.1,
RP11-713C19.2, SHC1P1, OR7C1, PAICSP4, GAPDHP24, CEACAMP11, AP000361.2, VTI1BP4, POU4F2, CICP9, RP11-552O4.2, RP11-25J3.2, RPL18AP15, RP1-4G17.5, RP11-249L21.4, KCNJ18, SHISAL2B, RP11-560B16.5, EZH2P1, KCND2, POU1F1, CDK5R2, BARHL1, ACTL6B, CLK2P1,
CELF3, RAX, SEZ6L, MTND3P22, ZNF479, SPATA46, RP6-159A1.2, TFAP2B, RAC1P4, FAM90A17, PTTG3P, SPMAP2, RPS3AP39, THAP12P1, ZNF536, ELOA3BP, SNRPD2P1, SKA2P1, BCRP7, KCNMB3P1, RP4-792G4.3, CHCHD2P6, RP4-614C10.1, RP11-65E22.2, CTC-441N14.4,
HNRNPH1P3, DUX4L32, RBFOX1, RP11-234A1.1, AC016734.2, SSC4D, TMEM253, BRAFP1, RP11-301G23.1, RP11-20I20.1, MTCO3P43, PRDX1P1, SLITRK1, IGFBPL1, ZMAT4, LRTM2, RP13-638C3.6, RP11-697H10.1, CUX2, PCDH8, SINHCAFP2, ESRRG, TCP10L3, PKIB, TTLL8,
ISL1, RP11-211A18.2, CRHR2, HEPACAM2, RP11-160C18.2, PANX3, PCDHB18P, ADAM11, SSX9P, AC005477.1, RP13-492C18.2, FDPSP2, MSI1, NACA2, POLR3DP1, YWHAEP5, CHST9, TPI1P1, ASIC4, TMEM25, SLC8A2, CEACAMP10, CD164L2, EIF4BP2, USH1G,
ZIM2, RPS3AP34, KRT36, INSM1, RP1-179P9.3, CYP2D8P, HNRNPCP6, HMGB1P11, SPTBN4, RP1-99E18.2, ELAVL3, FCN2, SLC13A1, PCNPP5, CYCSP48, PSG6, KLHL10, AQP10, RCOR2, SEMA3E, AC234582.1, AHCYP4, BEST2, DPP10, GRM8,
CNPY1, PBOV1, RP11-475E11.9, TAC3, LDHAL6FP, YWHAZP4, ELAVL4, SPHAR, PCLO, RPS2P48, LMOD2, RP11-240E2.2, NHLH1, ONECUT2, RP11-101E3.5, RP11-529F4.1, APLP1, RP11-404F10.6, CFAP61, YBX1P1, TMEM240, ATP2B3, MC2R, MTATP6P26, AC000095.9,
PHB1P5, RPL7P11, KCNQ2, HMGN2P3, SHC3, PTPRQ, ATRNL1, ZNF676, AC021106.1, NANOGP1, NRXN1, FEM1A, RP11-79L9.2, TUBB8, DBF4P1, SRRM3, NPM1P35, POU5F1P4, DLX4, TTL, ATF4P3, CNTNAP5, SPDYE7P, STK32A, DPY19L2P1,
PDIA2, FSTL4, RGS8, AC104057.1, MSH4, CHEK2P2, YWHAZP2, HSPB9, RRM2P3, RP11-369K16.1, C12orf56, PSG9, RP11-886H22.1, SERINC4, CCDC187, TMEM215, ZPR1P1, RP11-488L18.1, ACAN, PCDHB12, DPPA4, KLF2P4, ADGRA1, NALF2, COL22A1,
GABRD, POU3F2, TRIM45, HTR1F, RP11-360O19.5, HNRNPA1P15, KCNH7, PSG1, RASD2, SPATA2P1, KCNH6, ACRV1, UNC13A, AC145141.1, NUFIP1P1, AQP4, UNC79, CCNL1, SSXP10, RPH3A, MYO15A, RP11-522B15.6, CAVIN4, SMIM18, RP11-110J1.2
